rachis morphology variant WBPhenotype:0001940
Caenorhabditis elegans, WormEnrichr library RNAi Phenotypes WormBase 2018

Set type: genes associated with a phenotype

Genes (299):
abcf-1 adr-1 air-1 algn-2 apc-11 apc-17 aps-3 arp-11 asb-1 atad-3 atln-1 atp-1 atp-3 atp-4 bath-44 bcas-2 bud-13 byn-1 C02F5.12 C14C11.4 C37C3.2 cap-1 cars-1 cbp-1 ccf-1
ccm-3 cct-4 cdc-25.1 cdc-26 cdk-1 cgh-1 clec-207 clec-208 cogc-2 cogc-4 cpsf-1 csn-6 ctps-1 czw-1 D2005.1 dad-1 dars-1 dhc-1 dhc-3 dlc-1 dut-1 dvc-1 E03H4.8 eef-1A.1 eef-1A.2
eef-1G eef-2 efr-3 eftu-2 egg-3 egg-4 egg-5 eif-1 eif-2Bdelta eif-2beta eif-2gamma eif-3.C eif-3.D eif-3.E eif-3.I emb-1 erfa-1 erfa-3 erh-2 F21D12.2 F22G12.3 F26C11.3 F32D8.13 F32D8.5 F35C5.3
F37C12.14 F48G7.5 F48G7.7 F48G7.8 F55B11.2 F59C6.12 fars-1 fbxa-215 fem-3 gars-1 gck-1 gei-4 gld-1 gld-2 gld-3 grl-10 hel-1 his-18 his-19 his-21 his-31 his-33 his-47 his-51 his-57
his-61 his-65 his-68 his-7 hmg-3 hsp-1 hsp-4 ifet-1 iff-1 ify-1 ima-3 imb-3 ins-17 ints-4 K07F5.14 kars-1 kdp-1 kin-18 lam-1 lars-1 let-502 let-70 let-754 lin-41 lin-45
lpd-2 lpd-5 lsm-5 mcm-6 mfsd-13.2 mog-5 mog-7 mrg-1 mrpl-47 mup-4 nars-1 ndub-10 nhr-112 noah-2 noca-1 nol-56 npp-10 npp-7 nspb-1 nspb-2 nspb-3 nspb-4 nspb-5 nud-1 oma-1
paa-1 pap-1 pars-1 pas-3 pas-4 pas-5 pas-6 pbs-1 pbs-2 pbs-3 pbs-5 pbs-6 pbs-7 pcf-11 pgm-3 pigb-1 pitp-1 plk-1 plrg-1 pod-1 ppk-1 prp-38 prp-4 prp-8 ptc-1
ptc-2 R09E10.6 R186.3 R186.8 rab-8 ral-1 ran-1 ran-2 rars-1 rga-3 rig-6 rmd-1 rnr-2 rpb-11 rpb-2 rpc-2 rpc-25 rpl-10a rpl-12 rpl-15 rpl-17 rpl-19 rpl-23 rpl-23A.2 rpl-24
rpl-26 rpl-31 rpl-39 rpl-7A rplp-0 rpn-1 rpn-2 rpn-3 rpn-7 rps-11 rps-12 rps-13 rps-15 rps-16 rps-17 rps-18 rps-19 rps-2 rps-20 rps-21 rps-23 rps-24 rps-26 rps-27A rps-28
rps-29 rps-3 rps-3A rps-6 rps-9 rpsa-1 rpt-1 rpt-3 rpt-4 sca-1 sec-5 sftb-1 skp-1 sna-3 snr-2 snr-4 snr-5 snr-6 snr-7 spg-7 spk-1 sqt-1 stt-3 syf-3 syx-18
T01C3.11 T02H6.11 T04A8.7 T07A9.14 T11G6.5 T26G10.1 tads-1 tag-335 tba-1 tba-2 tba-4 tbg-1 teg-4 thoc-2 timm-23 tkr-3 tost-1 tpxl-1 trcs-2 trd-1 txdc-9 uaf-2 uba-1 ubq-1 ubq-2
ucr-1 unc-32 uri-1 utp-14 vab-15 vha-1 vha-10 vha-12 vha-13 vps-4 vps-45 vtip-1 wee-1.3 Y48G8AL.7 Y51A2A.4 Y51H7C.41 Y54F10AR.1 Y54H5A.2 Y57E12AL.6 Y57G7A.5 Y73B3A.18 ykt-6 ZK686.3 zmp-2
